ClinVar Gene-Phenotype Associations
Organism: Homo sapiens
Source: Harmonizome
SNP-phenotype associations curated by ClinVar users from various sources

TTC7A (Multiple gastrointestinal atresias)
TGDS (Catel Manzke syndrome; Catel-Manzke syndrome is a rare bone disease characterized by bilateral hyperphalangy and clinodactyly of the index finger typically in association with Pierre Robin sequence (see this term) comprising micrognathia, cleft palate and glossoptosis. (Orphanet Rare Disease Ontology, Orphanet_1388))
NOG (Stapes ankylosis with broad thumb and toes)
GCDH (Glutaric aciduria, type 1; Glutaryl-CoA dehydrogenase (GCDH) deficiency (GDD) is an autosomal recessive neurometabolic disorder clinically characterized by encephalopathic crises resulting in striatal injury and a severe dystonic dyskinetic movement disorder. (Orphanet Rare Disease Ontology, Orphanet_25))
SLC4A1 (Renal tubular acidosis, distal, with hemolytic anemia)
LMAN1 (Combined deficiency of factor V and factor VIII, 1)
WDR73 (Microcephaly, hiatal hernia and nephrotic syndrome)
DYNC1H1 (Mental retardation, autosomal dominant 13)
WASHC4 (Mental retardation, autosomal recessive 43)
ALG1 (Congenital disorder of glycosylation type 1K)
CNTNAP2 (Cortical dysplasia-focal epilepsy syndrome)
NT5E (Calcification of joints and arteries)
ORC6 (Meier-Gorlin syndrome 3)
STXBP1 (Early infantile epileptic encephalopathy 4)
MGME1 (Mitochondrial DNA depletion syndrome 11)
CD3E (Immunodeficiency 18)
ALDOA (HNSHA due to aldolase A deficiency)
MLH1, MSH2 (Lynch syndrome:Lynch syndrome)
RAG1 (Histiocytic medullary reticulosis)
GDF5 (Multiple synostoses syndrome 2)
SLC52A2 (Brown-vialetto-van laere syndrome 2)
NOTCH3 (Cerebral autosomal dominant arteriopathy with subcortical infarcts and leukoencephalopathy)
RYR2 (Catecholaminergic polymorphic ventricular tachycardia; Catecholaminergic polymorphic ventricular tachycardia (CPVT) is a severe genetic arrhythmogenic disorder characterized by adrenergically induced ventricular tachycardia (VT) manifesting as syncope and sudden death. (Orphanet Rare Disease Ontology, Orphanet_3286))
GJB3 (Deafness, digenic, GJB2/GJB3)
LINS1 (Mental retardation, autosomal recessive 27)
IL2RG (Combined immunodeficiency, X-linked)
GRHL2 (Ectodermal dysplasia/short stature syndrome)
RAD21 (Cornelia de Lange syndrome 4)
ATP7A (Cutis laxa, X-linked)
HIBCH (Beta-hydroxyisobutyryl-CoA deacylase deficiency)
